Organism: Homo sapiens
Source: Harmonizome dataset TISSUES Curated Tissue Protein Expression Evidence Scores
Set type: tissue
Association: protein-tissue associations by integrating evidence from manual literature curation
Measurement: association by literature curation

Genes (25):
- BCL2L2 (BCL2 like 2)
- COL19A1 (collagen type XIX alpha 1 chain)
- CYB5D2 (cytochrome b5 domain containing 2)
- DEPDC1 (DEP domain containing 1)
- FOXO1 (forkhead box O1)
- FOXO3 (forkhead box O3)
- GPSM1 (G protein signaling modulator 1)
- HAUS3 (HAUS augmin like complex subunit 3)
- KTN1 (kinectin 1)
- LARP6 (La ribonucleoprotein 6, translational regulator)
- MDM2 (MDM2 proto-oncogene)
- NEUROD1 (neuronal differentiation 1)
- NFATC4 (nuclear factor of activated T cells 4)
- PISD (phosphatidylserine decarboxylase)
- PKM (pyruvate kinase M1/2)
- PPP2R3C (protein phosphatase 2 regulatory subunit B''gamma)
- SCARB1 (scavenger receptor class B member 1)
- SPDL1 (spindle apparatus coiled-coil protein 1)
- TCEA3 (transcription elongation factor A3)
- TGIF1 (TGFB induced factor homeobox 1)
- TGS1 (trimethylguanosine synthase 1)
- TRIM5 (tripartite motif containing 5)
- TTN (titin)
- XPO5 (exportin 5)
- YIPF2 (Yip1 domain family member 2)

Gene list: rhabdomyosarcoma cell
Malignant tumour (sarcoma) derived from striated muscle. (BRENDA Tissue and Enzyme Source Ontology, BTO_0001802)
